Organism: Homo sapiens
Source: Enrichr library Rummagene kinases
Set type: gene sets mined from supplementary tables of open-access papers
Resource: https://rummagene.com/

Genes (59):
PRKAR1A, PRKCI, PRKDC, PRSS1, PRSS2, PRSS3, PRSS3P2, PTCH1, PTEN, PTK2, PTPN11, PTPN13, PTPRD, QKI, RAC1, RAC3, RAD50, RAD51, RAD51B, RAD51C, RAD51D, RAD54L, RAF1, RARA, RARG,
RASGEF1A, RB1, RECQL4, RELN, RET, RHOA, RICTOR, RNF43, ROS1, RPTOR, RRM1, RUNX1, RUNX1T1, SBDS, SDC4, SDHA, SDHB, SDHC, SDHD, SETBP1, SETD2, SF3B1, SGK1, SLC34A2, SLC3A2,
SLC7A8, SMAD2, SMAD3, SMAD4, SMAD7, SMARCA4, SMARCB1, SMO, SOS1

Gene list: PMC9708584-41379 2022 1127 MOESM1 ESM.docx-0-PRKACA PRKACA
Study: PMC9708584
